# lactate catabolic process

Organism: Dictyostelium discoideum
Source: Gene Ontology annotations
Aspect: biological process
Evidence codes: IBA biological aspect of ancestor

The chemical reactions and pathways resulting in the breakdown of lactate.

Genes annotated directly (1):
- DDB_G0270806 (hypothetical protein): involved in, IBA

Identifier: GO:1903457
Synonyms: lactate breakdown; lactate catabolism; lactate degradation
Parent terms: is a lactate metabolic process; is a monocarboxylic acid catabolic process
